# telomeric repeat DNA binding

Organism: Rattus norvegicus
Source: Gene Ontology annotations
Aspect: molecular function
Evidence codes: IBA biological aspect of ancestor; IEA electronic annotation; ISO sequence orthology; ISS sequence or structural similarity

Any molecular function by which a gene product interacts selectively and non-covalently with a telomeric DNA repeat sequence.

Genes annotated directly (10):
- Pot1b (protection of telomeres 1B): enables, IEA
- Telo2 (telomere maintenance 2): enables, IBA
- Xrcc6 (X-ray repair cross complementing 6): enables, IEA; IBA
- Rpa2 (replication protein A2): enables, IBA
- Ctc1 (CST telomere replication complex component 1): enables, IBA; ISO
- Acd (ACD, shelterin complex subunit and telomerase recruitment factor): enables, IEA; IBA; ISO
- Hnrnpd (heterogeneous nuclear ribonucleoprotein D): enables, ISS; IEA; ISO
- Stn1 (STN1 subunit of CST complex): enables, IBA; ISO
- Xrcc5 (X-ray repair cross complementing 5): enables, IEA; IBA; ISO
- Nucleolin (nucleolin multifunctional protein): enables, ISS; ISO

Genes annotated directly: enables, IEA; ISO (6):
Hmbox1, Pif1, Pot1, Terf1, Terf2, Upf1

Genes annotated directly: enables, ISO (8):
Hnrnpa1 Smg1 Smg7 Ten1 Tinf2 Tp53bp1 Upf2 Zbtb10

Genes annotated directly: enables, IBA; IEA; ISO (4):
- Smg6 (SMG6 nonsense mediated mRNA decay factor)
- Terf2ip (TERF2 interacting protein)
- Smg5 (SMG5 nonsense mediated mRNA decay factor)
- Upf3a (UPF3A, regulator of nonsense mediated mRNA decay)

Shown not to apply (1):
- Kdm1a (lysine demethylase 1A): enables, ISO

Further genes annotated to more specific terms (10):
- Apex1 (apurinic/apyrimidinic endodeoxyribonuclease 1)
- Blm (BLM RecQ like helicase)
- ENSRNOG00000069815
- Hnrnpa2b1 (heterogeneous nuclear ribonucleoprotein A2/B1)
- Nabp2 (nucleic acid binding protein 2)
- Pura (purine rich element binding protein A)
- Rad50 (RAD50 double strand break repair protein)
- Rpa1 (replication protein A1)
- Wrn (WRN RecQ like helicase)
- Zbtb48 (zinc finger and BTB domain containing 48)

Identifier: GO:0042162
Synonyms: telomeric repeat binding
Parent terms: is a sequence-specific DNA binding
Child terms with annotated genes: double-stranded telomeric DNA binding (9); single-stranded telomeric DNA binding (13); telomeric G-quadruplex DNA binding (2)
